MP_DILATED_GASTRIC_GLAND
Mus musculus, MSigDB 2026.2.Mm, Mammalian Phenotype Ontology

stretched or widened aperture of the luminal space of one or more of the branched tubular glands found in the mucosa of the fundus and body of the stomach which contain parietal cells that secrete hydrochloric acid and zymogenic cells that produce pepsin

Exact source: MP:0013566

Members (5):
- Atp4a (ATPase, H+/K+ exchanging, gastric, alpha polypeptide)
- Kcnq1 (potassium voltage-gated channel, subfamily Q, member 1)
- Kl (klotho)
- Slc26a9 (solute carrier family 26, member 9)
- Slc4a2 (solute carrier family 4 (anion exchanger), member 2)
